Gene set: MP:0009177 decreased pancreatic alpha cell number
Species: Mus musculus
Database: Enrichr library MGI Mammalian Phenotype 2017
Set type: genes associated with a phenotype

Genes (9):
- Ptf1a (pancreas specific transcription factor, 1a)
- Aqp7 (aquaporin 7)
- Glis3 (GLIS family zinc finger 3)
- Insm1 (insulinoma-associated 1)
- INS
- Onecut1 (one cut domain, family member 1)
- Cacna1e (calcium channel, voltage-dependent, R type, alpha 1E subunit)
- Nkx2-2 (NK2 homeobox 2)
- Dach1 (dachshund family transcription factor 1)
